Set: CAL29
Species: Homo sapiens
Database: Harmonizome dataset DepMap CRISPR Gene Dependency
Description: cell line derived from urinary_tract (Cancer Cell Line Encyclopedia)
Link: https://depmap.org/portal/cell_line/ACH-000142
Set type: cell line
Association: gene-cell line associations by sensitivity of cell line to gene knockdown
Measurement: relative cell proliferation

Genes (554):
GSTZ1, NHLH1, GAS2L1, PAIP2B, NEBL, SLC6A16, GALNS, ZKSCAN7, TRH, OR5AS1, LIPE, TNFSF10, DIPK2B, LHFPL5, SLC25A48, RFNG, MBOAT4, FAM234B, ANKRD66, TSPAN16, RYR1, LY75, RARG, FAM163A, PHYHD1,
MEIS3, ZNF28, VDR, RAET1G, PAPLN, SSC4D, ACTA1, KCNMB1, VTI1A, MFAP5, PACS2, COMMD4, LRRIQ4, TMEM52, SCUBE3, UBASH3A, LRRC10, IGSF6, METRNL, OLFM4, FNDC5, HEBP1, GUCY2D, NECTIN2, ILDR1,
LCNL1, CRNN, ARMS2, CETP, ZNF835, COMMD5, C5, ATP6V0A1, HCRTR1, GH1, KRT28, CDR2L, HSD17B14, SHD, TREM2, ZNF229, CCDC40, MPDU1, ARL4A, TRAPPC14, USP21, OR4M1, PLA2G2A, ST6GALNAC4, SMURF1,
NBL1, SERPINB8, ZNF433, EGLN3, KLK14, PAIP1, WNT10B, FOXE1, GRID2IP, MRC2, PDZK1IP1, PDE9A, RXRA, ALDH2, ECH1, NXPE3, VPS26C, OR4A5, CHMP1A, ANKRD24, SLC35A2, FAM3D, ORAI2, UGCG, C11orf68,
SLC11A2, DCHS1, LEMD1, TLL2, ANKHD1, PNMA6A, LILRB2, PLA2R1, HAL, TMEM161A, MLXIPL, ZP2, SLC5A8, GIT1, DNAL1, CXCL13, CDC42BPB, CCDC22, TSR3, IL13, ARID5A, ZNF674, HSPB1, B3GNT8, ABCB4,
CSNK1D, GRHL2, TAC3, TEKTL1, RNF166, ALPL, TNKS, KCNJ10, CA7, SMPD3, REN, TTLL11, SHROOM1, NICOL1, COMMD3, DYRK2, POMC, IQCF3, PTCHD4, MYL7, HIVEP3, OXT, RNF14, MPP2, HOMER3,
ZNF169, TMEM174, PTP4A3, RGS22, CYP11B1, COMMD10, SLC9B2, FICD, SLC38A10, CCDC25, OR4C6, TEAD3, ABCG8, GNG5, KCNH4, PLK5, SPMAP2L, IHO1, DMRT1, STBD1, DTX4, CFC1B, VTA1, PRMT7, YY2,
CCDC81, C1orf54, FGL2, PTGIS, CNEP1R1, BNIP5, GCM1, MAFF, CLDN18, SHOX2, TIGD3, SYNGAP1, PGAM2, TRPV4, KCNQ1, PTGER1, FAM229B, WRAP53, VPS35L, ERV3-1, TLCD3B, CXCL6, SMYD2, SOX18, JDP2,
TJP3, ZNF16, RELCH, SPEM1, YBX2, ZNF226, ITGA11, LNP1, VPS4B, RIPPLY1, TTC7B, GPM6B, PLB1, SELPLG, ZMYND19, MX2, NINJ2, TP53I3, CBX7, CARD9, ARHGEF15, TRMT10A, ATP13A4, FUT5, NDST1,
TAS1R2, HSPG2, WFIKKN2, NINJ1, PI16, PTP4A2, FBXO43, RLIG1, FAM161B, KIRREL3, ITGB7, DNAJC24, UCHL3, FCHO2, ARHGEF4, SGIP1, ACOT13, RRM2B, SLC14A2, KLK9, PIP5KL1, PGM2L1, COMMD6, PDIA2, C1orf210,
MAN2B1, TNNI1, TOM1, FAM219B, SLC25A19, TTPA, COMMD7, CPN2, STAC2, AWAT2, LYSMD1, HPCA, HS1BP3, CCDC146, HBQ1, TMEM87B, SPINK6, FAM222B, KRT18, SLC37A1, TBKBP1, C10orf62, SLC27A1, SULT1A1, KYAT1,
SLC52A1, SFI1, ZNF3, CHST8, SIRAL1, CD74, SYNDIG1L, CLDN16, ZDHHC5, SLC22A9, SH2B3, HAS1, ASNS, NIBAN2, SLC25A45, PPARG, ANG, C1QTNF1, THRSP, AKAP4, ZNF232, NAPSA, CD200, DOK3, SLC39A14,
TRIM28, ZYX, SDR16C5, TMPRSS4, CDC42EP2, GCK, SPARCL1, ZNF155, PF4V1, B3GAT3, SAMD4A, ZNF581, SLC9C1, ARHGEF37, MCOLN2, THAP12, LAD1, PLEKHN1, KLF10, APBB2, CHMP1B, SI, GHDC, SCGB2A1, TNNC1,
CPZ, GSTA2, FOXO3, PODN, SEC14L5, AJM1, SERP2, PCDHA7, CCDC121, OSM, THEMIS2, TBC1D16, FDFT1, SLC22A11, RASA4, OGFR, PGLYRP4, FGF21, EGFL7, GFRA1, GATAD2B, LMTK1, EFHC2, ACTBL2, ATP1B2,
SLC8A2, ASB16, CHLSN, CDK2AP1, CHST14, OR2C1, ADAMTS20, MYBPC3, COG7, FYCO1, MID2, PRLH, CHAD, MT1G, ELN, LINGO4, RAB5C, GNAT1, HOXA6, GPR17, ZNF684, APOC2, BPHL, FBLN7, RAB40AL,
FAM24B, TP53BP1, COMMD8, GUCA2A, HSPA2, SIPA1, PRKG2, FMNL1, ABR, SIT1, SCT, GSDMB, CHRNA10, HABP2, NLGN2, SEPTIN9, AMIGO2, EXT1, CATSPER1, SNED1, FEM1A, BTBD6, USB1, TMEM92, KLF7,
UTS2R, MMP10, RNASE7, ANKRD54, POFUT1, SLC2A2, EPS15L1, ARMC3, IL18R1, PAGR1, TTYH1, XKR8, KCNE5, PAXIP1, SECTM1, TBC1D9B, GNRH2, HEXD, CLPS, ZNF268, DHX57, ITPR1, SLC68A1, C1orf115, DCAF5,
LRRC49, BAMBI, DYNC1LI2, MAEA, KCNAB2, UBXN4, EXTL1, GPR19, EXTL3, RAB42, MRGPRX2, SLC25A33, SP7, PRR5, ADARB2, FADS2, TYW3, HPRT1, POTEM, PLSCR4, ERBB2, PSENEN, EPS15, C11orf65, COL16A1,
ZNF775, PTGDR, FARP2, NDST4, LBX2, ERBB3, SLC1A6, STX7, MAP1LC3B, B3GNT5, PYM1, RNF182, SPSB3, IL9R, OR1M1, DNAH1, FLYWCH2, MADCAM1, BTD, ZNRF1, DYM, TRERF1, NACC1, MAP6D1, FGF17,
ZNF48, KLC1, AMN, CHRDL1, PABIR1, SOX15, PDGFRL, BRI3, HSPB7, SPTBN5, SLC35G1, ALG9, PCNX2, LEMD2, TLE2, SLC2A7, MYO7B, NTRK1, SELENBP1, TPTE2, ENDOU, LRRC37A3, F7, NUP188, TAS2R41,
TLCD2, VPS4A, MIB1, MCIDAS, GLI1, TMED4, LBHD1, MYCBPAP, TEKT3, SPACA4, XKR4, NAP1L5, COL1A1, IL40, MAGEE1, MARCHF1, MYCL, NLRC5, SEZ6, KCNK17, SNX31, SEPTIN10, CCNB1IP1, MGST2, GRAMD4,
WDR86, CSDC2, CALHM3, FN3K, VENTX, STX12, STK40, ZNF665, FLRT1, SPATA21, ABCB6, GLIS3, SERPINE2, ZBTB26, IKBKG, RTP5, WHAMM, CD27, SLC35D3, ANKLE1, F2, IFITM5, AVPR1A, SCX, BRK1,
TBC1D24, KIF1C, NECAP2, CXCL1
